GO term: positive regulation of phospholipid translocation
Species: Gallus gallus
Database: Gene Ontology annotations
Description: Any process that increases the frequency, rate or extent of the translocation, or flipping, of phospholipid molecules from one monolayer of a membrane bilayer to the opposite monolayer.
Identifier: GO:0061092
Parent terms: is a positive regulation of cellular component organization; is a regulation of phospholipid translocation; is a positive regulation of phospholipid transport
Regulates: positively regulates phospholipid translocation
Child terms with annotated genes: positive regulation of phosphatidylserine exposure on apoptotic cell surface (1)
Aspect: biological process
Evidence codes: IEA electronic annotation

Genes annotated directly (2):
- ABCB1 (ATP binding cassette subfamily B member 1): involved in, IEA
- CDC50A (cell division cycle 50 P4-ATPase accessory subunit A): involved in, IEA

Further genes annotated to more specific terms (1):
- FASLG (Fas ligand (TNF superfamily, member 6))
